Organism: Homo sapiens
Source: Harmonizome dataset PID Pathways
Set type: pathway
Association: protein-pathway associations from curated pathways
Measurement: association by literature curation

Genes (48):
TLE1, ARNT, SPEN, CTBP1, KDM1A, HES6, CAMK2D, HIF1A, PTF1A, NOTCH1, MYB, AR, GAA, BGLAP, MAML2, TCF3, STAT3, HEY1, GATA4, NCOA1, HES1, HDAC1, CD4, HEY2, RBBP8,
KDR, MYOD1, E2F1, GHR, PARP1, EP300, ASCL1, RUNX2, RB1, YY1, GATA1, NEUROG3, TWIST1, GATA6, MAML1, NCOR1, NCOR2, CDKN1B, RBPJ, ID1, RCAN1, CREBBP, JAK2

Gene set: Notch-mediated HES/HEY network
Link: http://public.ndexbio.org/#/network/8ee56389-6194-11e5-8ac5-06603eb7f303
